# regulation of plasma membrane bounded cell projection organization

Organism: Gallus gallus
Source: Gene Ontology annotations
Aspect: biological process
Evidence codes: IEA electronic annotation

Any process that modulates the frequency, rate or extent of a process involved in the formation, arrangement of constituent parts, or disassembly of plasma membrane bounded cell projections.

Genes annotated directly: involved in, IEA (6):
- TREM2 (triggering receptor expressed on myeloid cells 2)
- STK25 (serine/threonine kinase 25)
- VIL1 (villin 1)
- FAT3 (FAT atypical cadherin 3)
- NRP1 (neuropilin 1)
- STK26 (serine/threonine protein kinase 26)

Further genes annotated to more specific terms (265):
HCK, EP300, VPS35, RAB11A, APBB1, ATP8B1, KNDC1, NTRK2, DEF8, CCP110, VIM, CSMD3, KIF24, KIAA0319, EPHB3, DOCK11, CUX2, ABI3, ADGRB3, TOX, RET, BMP5, KIF9, SEZ6, RAP1GAP1,
SRCIN1, CAMK1, MYO3A, KIF13B, CDC42EP3, ULK2, TRPM2, MNS1, CHODL, BMP7, ROBO1, RABL3, GFI1, CAMK2G, CROCC, MPHOSPH9, TXLNB, TNN, TENM2, PTK7, EPS8L2, EFHC2, NEDD4, CEP97, SRC,
PAK1, KATNIP, KCTD17, RAC1, WRAP73, CDK10, KANK1, GAK, ARHGAP24, IFT20, IFT140, FBXW8, MSTN, STAP1, CDHR2, RLTPR, PPFIA2, ULK1, EPHA4, MAP2, RAPGEF6, SIPA1L1, LIMA1, LUZP1, ITGA6,
RAP2A, FES, P2RX7, PAK3, MYCBP2, NCKIPSD, DBN1, TIAM2, A0A8V0XIK0, RELN, A0A3Q2UD49, RHOQ, ARF6, PRKCI, PACSIN1, MIEN1, AGRN, NCS1, FST, ALK, CDC42EP2, SPOCK1, NCKAP1, ACAP3, KIF21A,
CDC42EP4, LRRC7, FIGNL2, DAB2IP, TBC1D30, TAPT1, CORO1B, CEP135, CDC42EP1, PTK2B, CEP128, ODF2, RAPGEF2, A0A8V0YN14, DISC1, CUL3, SDC2, SEMA3G, LOC107050775, ZNF804A, ZNF365, RAB7L1, COBL, SH3YL1, GPM6A,
CDC50A, LRRK2, CNTF, TBR1, PTPRS, GOLGA4, DRAXIN, ARPC2, PLCE1, CAPRIN2, MCIDAS, TNIK, NELL2, SEPTIN7, DIP2B, PLXNB3, WDR44, CARMIL1, SFRP1, RCC2, JUP, IGF2BP1, TENM1, HECW2, HRAS,
EPHA2, FER, CAV1, MAPK15, ISLR2, ZFYVE27, SEPTIN9, TESK1, LRRC4C, BMPR2, SCARF1, PRKD1, ALKAL2, OBSL1, ENPP2, CIB1, RAB11FIP3, ITM2C, SLIT2, FMR1, CCDC88A, MYLIP, C15orf62, RBX1, FRMD7,
RAC2, CDC42, PALM, GAP43, SLITRK1, SFRP2, MYO3B, CHN1, NEU4, BAG5, LRP4, TBC1D7, SEMA4D, ANKRD27, TRIM32, HECW1, TRPV2, DCDC2, PIK3R1, RIPOR2, ABL2, RAB40B, SS18L1, RAB10, EFNA5,
PFN2, THY1, ABITRAM, WASF2, NTN1, KCTD10, CYFIP1, PAFAH1B1, GORASP1, DMTN, ZMYND10, RALA, GDI1, RAB17, LZTS1, TWF2, ARHGAP44, ATG3, RAPGEF1, FBXO7, CBFA2T2, STMN2, NTRK1, PAK2, SARM1,
NEURL1, YAP1, NDEL1, NGEF, PSEN1, ANLN, LZTS3, TSKU, TCTEX1D2, PLXND1, PLXNB2, MAP3K13, EPHA7, EPHA3, SEMA7A, PODXL, RAB21, RREB1, INPP5F, DSCAM, STK24, PLPPR5, CTNNA2, ARHGAP33, FYN,
MYO10, MAP6, POU4F2, ATOH7, FNBP1L, CAMSAP2, CDH2, EVI5L, IFT88, SETX, ISLR, SNAP25, ABHD17B, BCL11A, NEDD4L

Identifier: GO:0120035
Parent terms: is a regulation of cell projection organization
Regulates: regulates plasma membrane bounded cell projection organization
Child terms with annotated genes: regulation of neuron projection development (155); regulation of microvillus organization (10); regulation of plasma membrane bounded cell projection assembly (115); regulation of lamellipodium organization (26); regulation of dendritic spine maintenance (3)
